# nerve growth factor pathway (ngf)

Organism: Homo sapiens
Source: Harmonizome dataset Biocarta Pathways
Set type: pathway
Association: protein-pathway associations from curated pathways
Measurement: association by literature curation

Genes (17):
- HRAS (HRas proto-oncogene, GTPase)
- JUN (Jun proto-oncogene, AP-1 transcription factor subunit)
- NGF (nerve growth factor)
- CSNK2A1 (casein kinase 2 alpha 1)
- GRB2 (growth factor receptor bound protein 2)
- NGFR (nerve growth factor receptor)
- MAPK3 (mitogen-activated protein kinase 3)
- SOS1 (SOS Ras/Rac guanine nucleotide exchange factor 1)
- PLCG1 (phospholipase C gamma 1)
- PIK3R1 (phosphoinositide-3-kinase regulatory subunit 1)
- MAP2K1 (mitogen-activated protein kinase kinase 1)
- FOS (Fos proto-oncogene, AP-1 transcription factor subunit)
- ELK1 (ETS transcription factor ELK1)
- PIK3CA (phosphatidylinositol-4,5-bisphosphate 3-kinase catalytic subunit alpha)
- SHC1 (SHC adaptor protein 1)
- RAF1 (Raf-1 proto-oncogene, serine/threonine kinase)
- MAPK8 (mitogen-activated protein kinase 8)

Link: http://cgap.nci.nih.gov/Pathways/BioCarta/h_ngfPathway
